Organism: Dictyostelium discoideum
Source: Gene Ontology annotations
Aspect: cellular component
Evidence codes: IBA biological aspect of ancestor; IEA electronic annotation

Genes annotated directly (1):
- tmem115 (transmembrane protein): is active in, IBA

Genes annotated directly: located in, IEA (16):
- abpD (actin binding protein D)
- DDB_G0288371 (Golgi phosphoprotein 3 family protein)
- fut1 (hypothetical protein)
- fut10 (hypothetical protein)
- fut11 (LamG-like jellyroll fold domain-containing protein)
- fut2 (hypothetical protein)
- fut3 (hypothetical protein)
- fut4 (hypothetical protein)
- fut5 (hypothetical protein)
- fut6 (hypothetical protein)
- fut7 (hypothetical protein)
- fut9 (hypothetical protein)
- psenen (gamma-secretase subunit)
- sarA (ARF/SAR superfamily protein)
- sarB (ARF/SAR superfamily protein)
- scfd1 (Sec1-like family protein)

Further genes annotated to more specific terms (2):
DDB_G0291141, DDB_G0269332

GO term: Golgi cisterna membrane
The lipid bilayer surrounding any of the thin, flattened compartments that form the central portion of the Golgi complex.
Identifier: GO:0032580
Synonyms: Golgi apparatus cisterna membrane; Golgi stack membrane
Parent terms: is a organelle membrane; part of Golgi cisterna
Child terms with annotated genes: Golgi cis cisterna membrane (2)
